# Kidney-L3-Ascending Thin Limb

Organism: Homo sapiens
Source: Enrichr library Azimuth 2023
Set type: marker genes of a cell type
Resource: https://azimuth.hubmapconsortium.org/

Genes (9):
PATJ PKHD1 COBLL1 LGR4 BICC1 CACNA2D3 PAX8 PLCB1 BICDL1
